microRNA set: ATP metabolic process (GO:0046034)
Species: Mus musculus
Database: miEAA, GO Annotations indirect mature

microRNAs (30):
- mmu-miR-5101
- mmu-miR-129-5p
- mmu-miR-190a-5p
- mmu-miR-26a-5p
- mmu-miR-9-5p
- mmu-miR-466c-3p
- mmu-miR-124-3p
- mmu-miR-30e-5p
- mmu-miR-17-5p
- mmu-miR-15a-5p
- mmu-miR-466f-3p
- mmu-miR-466m-3p
- mmu-miR-223-3p
- mmu-miR-712-5p
- mmu-miR-301b-3p
- mmu-miR-181b-5p
- mmu-miR-1a-3p
- mmu-miR-466p-3p
- mmu-miR-24-3p
- mmu-miR-155-5p
- mmu-miR-541-5p
- mmu-miR-1b-5p
- mmu-miR-181a-5p
- mmu-miR-425-5p
- mmu-miR-7b-5p
- mmu-miR-466b-3p
- mmu-miR-34b-5p
- mmu-miR-324-3p
- mmu-miR-340-5p
- mmu-miR-466o-3p
